# regulation of microtubule polymerization or depolymerization (GO:0031110)

Organism: Caenorhabditis elegans
Source: WormEnrichr library GO Biological Process AutoRIF Predicted zscore
Set type: genes predicted for the term from their co-expression with genes already linked to it

Genes (200):
adm-2 aex-3 afd-1 ain-2 ama-1 anoh-2 apa-2 apb-1 attf-3 B0198.3 baz-2 ben-1 bet-1 bris-1 bug-1 C06B8.7 C16H3.3 C29H12.6 cam-1 cbp-1 cdc-25.2 ced-11 ceh-20 cey-1 chd-3
chd-7 cls-3 cnt-2 coh-1 cpna-5 crb-1 csk-1 cyk-1 daf-1 daf-19 ddr-1 ddr-2 dep-1 dgn-1 din-1 dip-2 dlg-1 dpy-21 dpy-27 ebax-1 efn-4 egl-27 egl-30 ehs-1 elks-1
epc-1 ephx-1 F07C6.4 F10E7.9 F20C5.6 F26F12.3 F28E10.1 F33G12.6 F46H5.4 F47G4.4 flcn-1 fmi-1 fmil-1 frl-1 gei-4 gei-8 gex-2 gogo-1 gpb-1 grdn-1 grk-1 hecd-1 hlb-1 hmp-1 hmr-1
hst-3.2 igcm-3 jac-1 jip-1 jmjd-3.1 jnk-1 K09F5.6 K10C3.4 kal-1 klc-2 lat-1 ldb-1 let-526 let-711 lgl-1 lin-17 lin-59 lrch-1 lron-11 lst-6 mab-20 madd-2 magi-1 mapk-15 max-1
mbk-2 mel-11 mig-10 mig-38 miz-1 mrck-1 ncam-1 nhl-2 nhl-3 nlr-1 nosr-1 nrx-1 nsf-1 nurf-1 osg-1 osm-1 pac-1 phkb-1 pis-1 pkn-1 plx-1 plx-2 pqn-41 pqn-80 pqn-87
ptp-3 ptrg-1 R04E5.8 rbc-1 rbc-2 rga-4 rga-9 rho-1 rig-1 rin-1 rpi-2 rpm-1 sad-1 sam-10 sax-3 sax-7 scc-3 sdn-1 set-16 set-19 shn-1 skr-21 slo-1 sma-1 sma-9
snrp-200 spc-1 spk-1 ssl-1 sup-37 syd-1 syd-2 syg-1 syg-2 T04C9.1 T09B4.5 T28D6.4 ten-1 toca-1 toe-4 tol-1 tsct-2 tub-2 unc-16 unc-2 unc-26 unc-33 unc-34 unc-44 unc-5
unc-53 unc-70 unc-71 unc-73 unc-79 unc-84 vab-1 vab-3 vps-50 W03G11.4 wdfy-3 wnk-1 Y39G10AR.11 Y43F8C.3 Y50D7A.8 Y54G2A.26 Y64G10A.7 Y73F8A.5 Y75B8A.13 zag-1 zfh-2 zfp-1 ZK287.1 zoo-1 ztf-6
